hyperphosphatasia with impaired intellectual development syndrome 3
Homo sapiens, Alliance of Genome Resources disease annotations

A hyperphosphatasia with impaired intellectual development syndrome that has material basis in homozygous or compound heterozygous mutation in the PGAP2 gene on chromosome 11p15.

Identifier: DOID:0070435
Synonyms: GLYCOSYLPHOSPHATIDYLINOSITOL BIOSYNTHESIS DEFECT 8; GPIBD8; HPMRS3; HYPERPHOSPHATASIA WITH INTELLECTUAL DISABILITY SYNDROME 3; Hyperphosphatasia with Mental Retardation Syndrome 3; MENTAL RETARDATION, AUTOSOMAL RECESSIVE 17
Parent terms: is a hyperphosphatasia with impaired intellectual development syndrome
Evidence codes: IAGP association of genotype and phenotype

Associated genes (1):
- PGAP2 (post-GPI attachment to proteins 2): implicated, IAGP
